Phenotype: AAD response variant
Species: Caenorhabditis elegans
Database: WormBase phenotype annotations
Description: Animals exhibit variations in their response to the amino-acetonitrile derivatives (AADs) class of synthetic anthelmintics, compared to that observed in control animals.
Identifier: WBPhenotype:0001853
Parent terms: is a antihelmintic response variant

Genes whose perturbation gives this phenotype (1):
- acr-23 (Acetylcholine receptor monepantel-1;Betaine receptor acr-23): (allele) WBPaper00035150; (allele) WBPaper00044071
